Gene list: Uterine Cervical Neoplasms
Species: Homo sapiens
Database: Harmonizome dataset CTD Gene-Disease Associations
Link: http://ctdbase.org/detail.go?type=disease&acc=MESH:D002583
Set type: disease
Association: gene-disease associations by manual literature curation
Measurement: association by literature curation

Genes (1645):
WNT2 HES1 POU4F1 NOTCH1 NOTCH2 ERCC1 RARB MTOR CLPTM1L PIAS3 WNT5A YY1 MTHFR FGFR3 CTNNB1 HLA-DPB1 HLA-DPB2 TERT CASP8 EGFR APOBEC3B STAT3 BAX TP53 FAS
CASP9 GSTP1 BCL2 CDKN1A BCL2L1 CASP3 CDKN1B ATF3 MYC NME1 PCNA TOP2A FASLG IL6 F3 ERBB2 GADD45A PARP1 DDIT3 SERPINB2 CCNB1 CYCS MDM2 ABCG2 TNFSF10
UBE2C MAPK8 BRCA1 BID SOD2 PPARG MGMT GDF15 NFKBIA RELA RB1 CEBPB CASP6 AKT1 ABCC1 ABCB1 GSTM1 TNF PLAU VEGFA JUN EGR1 HSPB1 CFLAR RRM2
CCL2 SPP1 HMOX1 MMP9 CAT NFKB1 INHBA TGFB1 CCN2 ELF3 CDK2 RBBP4 MAPK14 IFNG IGFBP4 BAD SFRP2 VCAM1 ABCC2 ICAM1 KCTD12 CAV1 CLU PMAIP1 MCL1
GPX1 CALR NFE2L2 LDHA TNFRSF10B ALDH1A1 BUB3 GCLC TFPI BBC3 THBS1 CYP1B1 CDH1 TFAP2A E2F3 BIRC2 HSPD1 CCNE1 PTGS2 NQO1 BIRC3 TAP1 MTHFD2 AFP CCNA2
NRP1 IL1B HSPA1B PIR ISG15 AURKA CYP1A1 HSPE1 VWF CSF2 EPCAM COL1A1 CYP1A2 CXCR4 XBP1 H2AX PTEN BCL6 ASS1 MAPT SP1 CTSH IGFBP7 ATF4 FOS
VIM FGF2 GADD45G DNMT3B CD14 CCND1 CD44 DDIT4 CLDN1 DFFA AMFR HSPH1 BNIP3 TNFAIP3 GSK3B CP IL1A MAP2K6 DCN ABCC4 CXCL10 VLDLR BIRC5 CASP7 ACTA2
CCNG1 CDC25B MAPK9 ATF5 HDAC1 SRXN1 BTG1 KLF4 HMGB2 BHLHE40 CCNB2 CCND3 TSC22D3 GLI1 MPZL2 GPX3 HSPA5 CITED2 TGFB2 AKAP12 BAK1 NAMPT TPP1 MMP2 HSP90B1
DPYD CDKN2A MAPK1 SLC40A1 MAP1LC3B NUPR1 PRC1 CRYAB MAF PTTG1 NRG1 FGFR1 CCND2 SLC2A3 CHI3L1 EMP3 RPS27L SRGN GSR CXCL8 STAT1 HNRNPH1 SPON1 CTSB CXCL3
TUBB3 KDM4B TPM1 TP53INP1 LAMC1 PDIA4 WEE1 EPOR DHFR SLC3A2 MAP3K1 RRM2B CCL7 MMP3 ESR1 CTSD AKR1C3 ERBB3 SQSTM1 ANKRD1 CCL20 HSP90AA1 GRB10 PPP1R1B PMS1
THBD AR CASP1 HSPA1A GSTA1 TUBB LMCD1 CDC25C NUSAP1 TIMP3 S100A8 STMN1 TRAF1 MARCKS LHB APAF1 CDC20 BAG1 MAPK3 ANXA2 BRCA2 IL10 ADM ID3 MT2A
TNFSF9 NR1I2 FADD BCL2L11 GSTA2 CYP3A4 MFGE8 PLK1 UNG TANK IER3 ALAS2 MAP2K3 GCLM DNMT1 IRS1 RBM17 CCN1 IGFBP2 EPHX1 GSTT1 S100A4 COL6A3 SOCS1 EEF1A2
PTPRG GAS7 FSHB GSN SLC1A2 MAP2K1 PPP1R15A MKI67 SLC2A1 G0S2 HBB PLIN2 EDNRB CHEK2 VAV3 HSPA8 FHL1 LRRFIP1 NDRG1 VCAN LGALS1 BDNF CTTN TCF7L2 WNT4
CUL5 ABCC3 CYP2C9 APOE RHOU LGALS8 FSCN1 GJA1 SERPINE1 SLC31A1 CLDN4 PROM1 HIF1A MXI1 CDK1 SH3BGRL3 AURKB DNAJB1 NRIP1 NREP SLC29A1 ASPM LCN2 ERBB4 ITGA6
DHRS3 BTG2 CHEK1 HRAS TAGLN FLT1 CASP4 SFN FKBP5 ACTB ID2 CDCA7 ARHGDIB CTSL FCGR2B XIAP AGR2 KAT2B NEDD9 LITAF IFIT1 HSPB8 EFNA1 ODC1 TRIM2
FZD2 DUSP1 IRF1 IGFBP5 RGL1 PSMA5 RAMP2 PDPK1 PLN CFB SOD1 S100A9 MPO NKAIN1 EMP1 BNIP3L HERPUD1 COL1A2 XRCC1 LPL HDAC2 CCT2 GFRA1 PRKCD HBEGF
POR FOXN3 ABCC5 ALDOC IVNS1ABP TGFBR2 SLC20A1 HSPA2 DUSP5 MAFF CALD1 IFITM1 RGS2 BCL2A1 GSTA4 TYMS PLSCR1 MELK GATA3 RAD51 PTGS1 NR4A1 SAT1 LGALS3BP ACKR3
TST ABCB6 DRAM1 GPX2 NCOA2 PHGDH P4HB NOS3 RARA IGFBP3 TLR3 IL4 KRT18 APEX1 CCL4 PSAT1 CX3CL1 NINJ1 SRM TGFA ANXA5 SLC7A5 DNAJB4 MAP3K5 TXNRD1
EPHA2 POLA1 MYH10 CXCL9 GADD45B KRT19 KEAP1 PIM1 SLC7A11 CRABP2 TXN TPI1 PPP1R2 GSTA3 PSMB4 ANGPT1 FN1 NIFK TXNIP KRT8 TMSB10 TGM1 SLC22A5 CXCL5 TNC
CCNG2 CSF3 ADD3 SERPINB8 PSD3 FAM107A MAPK7 NGF ANXA1 KLF9 GHR BMAL1 STAT6 MAP2K4 TFPI2 DUSP10 UGT1A1 NEXN MMP1 KRT17 NOL3 INSIG1 SMAD2 PDE4B MXD1
TNNI3 IRF3 BECN1 CCR2 IL18 PLAT F2RL1 MAPK10 THY1 ALDH1A3 MYBL2 EIF4EBP1 MAOA ESR2 G6PD RNF144A STRA6 F13A1 ARID5B ATXN3 GSPT1 CDC6 TNFRSF1B HSPA4 ALDOA
XRCC5 RPL6 ARHGDIA TLR4 MGP AREG CSF1R PF4 PHLDA2 SGK1 FUBP1 KCNA5 PTGR1 NOX4 CYLD MOK TMX4 MCM6 TFF1 CSE1L RRAS LIMA1 PKP2 PPM1A IL2
IL15 FHL2 REL AKR1C2 E2F1 LAMC2 CCL11 CDH2 EEF2 CYFIP2 TRIB2 PLP2 PCOLCE BLNK PGK1 GSTM3 DUSP4 CXCL1 TNFRSF12A XRCC6 UBE2L6 NFE2L1 ZEB1 RGS16 RORA
POU5F1 C3 IGF1 LRP8 ATAD2 HDAC4 SKAP2 TRAF4 COTL1 CCPG1 STK17B RANBP1 STAR PDIA3 PGD NFKBIZ CA12 CD4 FCGR2A RUNX3 KPNA2 KIF23 KITLG BMP4 QKI
FOXO3 CDK4 MAD2L1 BMP7 EIF5 FKBP4 PPIB NASP GPRC5A DHRS2 CLDN7 PSMC3IP SLC2A2 GLRX PDK4 GLIPR1 CH25H NOS2 STK39 P2RX5 DOK4 EFNB3 RRM1 CBR3 HMMR
TCF4 SOX4 MYB CXCL12 DCT CREBBP DUSP2 CYP2E1 DES FAM234B METRN NR3C1 RFC5 PIK3R1 LGALS3 CDK5 CDK6 TIPARP TNFRSF10C CASP2 RAD50 HSPA9 ARL6IP5 CCL1 RBPMS
PLA2G2A IFNB1 PTGER4 FYN EGF ARG1 ATP2A2 NBN WFDC2 BSG CELF2 TAT MME MT1X AKT2 CD9 EIF4E CEBPA PLA2G4A OGG1 CD55 GJB2 GFI1 DEPTOR CD8A
COX5A F8 CA2 SKP2 GPNMB CDC25A EP300 ITGB1 TNFRSF11B BAMBI LOXL2 RAMP1 EIF4A1 GAS1 DKK1 MET EPO KLK6 MPRIP PTP4A3 FMOD PTK2 LDHB SOCS2 ALB
PSMB2 TPD52L1 USP18 TPD52 SOX2 LAMA3 SESN2 RAC1 AIF1 YWHAB OLFML3 DNAJB6 TNFAIP8 ZBTB16 MR1 MARS1 GSTO1 SERPINH1 CHUK PRKCA UPK3A SCD ECH1 CDC42 NCF2
CSF1 RGS5 BACH1 H1-0 BAG3 CD38 CDKN2C LTF MT3 FAM20C NDUFA13 PRDX1 MAP2K2 BCLAF1 TRAF2 P4HA1 CXCL11 CAPG ID1 MCM5 PSMA1 TOB1 HLA-F ITM2B CCAR1
CTNND2 PAIP1 SRI DNAJA1 BUB1B PIK3CA PROCR EEF1G BARD1 IL7 TFF3 MGST1 KIF3A TRIM28 DUSP3 PLD3 KIF20A ZMYND8 IGF2R XPC SMAD1 MT1E WARS1 TFDP1 SHH
CSRP1 AKAP9 PGF CD36 GAPDH CDKN3 ANXA3 COL3A1 NCOA3 ERCC2 SULF2 BCL2L12 TTYH2 HS2ST1 IL1RN COL14A1 DIABLO ENC1 PLTP SERPINA3 CAMK2B RSAD2 CPE EFNB2 NDC80
VDR PSAP ASAH1 LCK CD69 POSTN C1QA HLA-C CDC27 SPINT2 ZFAND5 MSI2 PDLIM5 FUCA1 FGD4 LRBA FAM13A SOCS3 MYOZ2 SLC6A6 ZMAT3 ELOVL6 HTRA1 SNCA EXT1
MAP7 MAPKAPK3 ARL4C CAP2 TJP3 KLF13 SYNCRIP HIPK2 ZFP36L1 TFRC IKBKB ATF2 SREBF1 BCL3 RELN RFC3 AHNAK NAT1 NCOA7 RGS10 CTNND1 ABCA5 IFI6 YPEL5 CXCL2
CTPS1 PLCXD1 FAM171A1 B2M UGT1A8 ITPR1 APOD MAFG PML MUC1 TRIB3 PRDX6 MCM2 MSMO1 TIMP1 HGF DAG1 F12 CSTA DDAH2 HMGN3 MACF1 GPR137B HINT1 CDCA8
S100A11 BCAT1 LMNA THRA PPARA EIF2AK3 ENO3 LIG1 MAP3K8 KLHL24 NEK6 FXYD3 MYL1 FNDC3B CLTC MEX3B MYO6 EPB41L2 HOOK1 FAM171B FILIP1 GDF3 GPX4 CPT1A UGT1A6
YWHAE DAB2 UBD BIK N4BP2L1 B4GALT1 TSC22D1 PRKCI ARHGAP18 DLK1 BST2 ECT2 IFIT3 ITGB2 IGF1R BLVRB SDC2 ALCAM TIMP2 UCP2 PAQR8 MRPL24 TRAF3IP2 MDFIC CCNE2
SLC16A1 TFDP2 CD151 MARCKSL1 FAM107B TNFRSF11A FEN1 AQP3 CASP12 VCL CTH CANX HELLS CD52 BSCL2 CDK5R1 TNFSF4 ETV4 SMO CD274 LPAR6 MICB DMXL2 RND3 NES
MCM7 CD40LG AKR1C1 NID2 EFHD1 H4C3 DKK3 SULF1 PDCD5 MSLN SNX10 DAXX SDCBP CACNA1A IRF6 RSRP1 IL1R1 PROS1 ALOX5AP E2F8 GLS EGR2 PRDX2 CD86 KLF2
IGFBP6 PPAT KLF6 ADCY7 RECK ABHD2 OLFM1 IL17RB SEMA3C EIF4B HK3 OSBPL10 NDUFA9 E2F4 STK24 STYX SKIC8 SPRR2A IL13 PRNP PDGFA SPARC CFD FBN1 MYCN
ADA ACP5 EDNRA CDC34 GART HDAC3 PAPPA FBLN2 MFAP4 FNBP1 TRAP1 ARF1 HSDL2 MYO5A RGS4 CCNF SESN1 CD74 PPARD AKR1B10 CTSS AQP9 UBC NCOR1 ACTG1
SLC1A3 NR1I3 HLA-G ATP10D HNRNPU IFI44 B4GALT5 IFIH1 MAPK13 GREM2 SP3 CDC73 PKN2 EIF4G2 CEP68 TGFBR3 BLMH GDF10 CEBPD DSP DSC2 HNRNPK SPRR1A ARPC1B PTPRK
ST3GAL1 ST3GAL5 DUSP8 TNNC1 STIP1 CTSC RAF1 HSD11B1 UGCG KIF2C FGF1 ABI2 ADCY1 RASGRP2 SMAD7 LMNB1 RAB8A SLCO4C1 GRIA1 NANOS1 CABYR COMMD3 FCER1G LY96 FSHR
CACNA2D1 SPSB1 CD40 NFIC IL12B CD83 CENPF PECAM1 PNMA2 GLUL RGS1 IFI30 NFKBIE BASP1 QSOX1 PBX1 H2BC21 IFITM3 CDA ELAVL1 MT-CO2 KLF5 LDLR SELENBP1 SPHK1
TOP1 BDKRB2 HDAC9 SNRNP25 MBD3 DMRT1 ZKSCAN1 ELMO1 HSD17B2 C1S CAPN2 SMAD3 OPTN NID1 DMBT1 PGM1 DLAT RHOA EPHX2 ACAA2 TMPO CD68 TPM3 GSTM5 CPT1B
CYBA DCK IL11 ABL1 KRT7 PSMB10 CACNA1C MAP3K6 FOSL2 BMPR2 BEX1 ERG NTN4 APBB1 PTGES3 NUMB RNF34 FAM110B NETO2 ARID4B ANKRA2 CYBB GDNF PTK2B EPYC
TMEM150C SRPK3 TP53I3 RAD51C SHMT1 GPAT3 COL12A1 EIF4G1 ATP1B3 PDLIM1 RAD23B PALLD VDAC2 APOB CKS2 COL4A1 KIT TGM2 HNRNPC ARHGAP24 NCKAP1 NDUFA1 CEP55 SORL1 HPSE
BLM ASNS EEF1A1 GRN DNMT3A NPC2 DST NOCT PDLIM7 ATP6V1A LY6E CCL5 BUB1 MMP12 MCM4 PMP22 ANGPTL4 CLEC11A SNRPA1 ATP9A UCHL5 SP4 SLC39A11 HDHD3 PLEKHA2
SCNN1A PDCD4 UCHL1 NPM1 MSH2 ACOX2 SLC27A1 VCP PNRC1 OXTR SSTR2 CSRP3 TUBB2B VOPP1 EDN1 TMEM74 FBXO25 ALDH3A1 JAK1 GAP43 CD24 PPIF CHKA RPS6KA1 PRMT1
GREB1 TIA1 PDSS1 HSPB3 FAF1 RUVBL2 PTPRA NAIP COPE FST FABP3 PTGES FABP5 XRCC3 PTGIS CCL22 TNFAIP2 SOX17 TUBA4A MDK TNFAIP6 CDKN2B XDH ASB12 GPC4
MANEA EPSTI1 PFDN5 SEPTIN4 FRK LAMB3 TNFRSF21 PLK4 NQO2 FGG DHCR24 HOXD8 GALC FHIP2A TNFRSF10A TSPO SFRP1 CAMK2D MT1G LAMP2 SHCBP1 ASF1B GRB2 ALPL JCHAIN
DEDD PRTN3 FXN HSF1 PIK3R2 RFTN1 TGFB3 LMO4 MED13L ACP1 TSPAN4 CKAP2 GUCY1B1 AHCY NOLC1 PDZK1 FBLN1 SLC16A3 PAICS TMEM97 CLK1 POLB KYNU GRIA2 ACTG2
TNFRSF19 EOMES ITGB7 THNSL2 REV1 DNAJB5 CREB5 STK4 FLI1 PARP2 STK17A SASH1 PCCB SPRY1 TAFA5 GALNT4 PTK6 ENPP2 CKB MRPL39 PIEZO2 THSD4 AKR1B1 MX1 NUCB2
LIF PLAUR NMI JARID2 RBM24 SELENOP NEK4 FOXO1 MFN2 MMP16 TCF7 ST8SIA4 TNFSF13 PTCH1 CYP26B1 CIDEA NCAPG ABCD3 HMGA2 TSC2 IGFBP1 AHRR MAPKAPK2 GEM ACADVL
HAS2 SLC39A8 S100P AVPR1A PDGFRA G3BP1 VAV2 UBE3A MYBBP1A REV3L TLN2 PALS2 ELK3 SHISA2 TENT5C FOXC1 ELP4 BCL2L15 PRKAR1B MTMR2 CTNNBIP1 GALNT12 ELMO3 TMEM59L PCBP3
FTL IFRD1 ARG2 PTPN11 GSTZ1 GAMT MVP NFIA TH FASN ATM FGA PITPNM2 AXL TPX2 TRIP13 PTPN13 INPP1 FAM111A ABTB2 TUBA8 MATN2 ME3 LRIG1 EFEMP2
UROD TDRD7 HPGD GFPT1 PDLIM3 NFE2L3 NDUFS8 WNT11 ARHGAP5 CD70 LY6D CDV3 SCARB1 EIF2S1 DLGAP5 H1-2 NEDD4L NR2F2 BMP6 SERPINE2 CXCL14 RUNX1 IFNGR1 HSP90AB1 FABP4
CDC42EP3 SLC31A2 EFHD2 PKIB CAMK2G RPA3 SYNGR1 MYOG NNAT FHOD3 MUC16 AAMDC EDA2R TSPAN31 ITPRID2 CCDC28A TMEM144 NR5A2 HSPA1L ECE1 HMOX2 SMAD4 TNFRSF9 OSGIN1 HNRNPA2B1
PHLDA1 CDKN1C IDI1 MBP ATP7A HK1 PLOD2 GPD2 ECHS1 FGF9 EIF5A LIFR RBL1 FOSL1 ADAM19 CTBP2 TCF12 PRPS1 TUBG1 H2BC5 HEXA FBXO9 CCN4 PCCA USP1
F2R MMP14 PRLR IKBKG RRAD AIFM1 ALAS1 TK1 SCUBE2 KLK3 NR1D2 MPDU1 RAB40C NDFIP2 DBP TRIB1 NMNAT3 KHDRBS3 CFHR1 SPC25 CEACAM1 NUCKS1 SLC25A30 FANCC PARD3
PDE2A DEK ALDH2 CD34 RAB20 FETUB CAPNS1 ST14 MLLT11 UCK2 TINF2 CXCL16 OAT CDCA3 ANPEP ECI1 LEF1 ABCB4 SOD3 BMP2 TRIM24 GALM TRAF5 HMGN2 CTNNAL1
INA OGN KRT23 MAPRE1 TARS1 MBNL1 PTPRE PAK3 MYOF FDFT1 SULT2A1 ITGAV HSPA4L VNN1 DUT CIRBP EZH2 GFAP MYH6 SOHLH1 AVP MUC5AC MAFB RASSF1 F7
GSTM4 GOLGA8A NAGLU F2 RPL23A SAV1 G3BP2 MED21 CYB5R2 LRRCC1 ABHD15 ADORA1 TDG HNRNPAB CARHSP1 RABGGTB HHIP COCH CSTF3 FLOT1 CENPU TAF1D XAF1 PIGR ACP3
MYH11 GABARAPL1 NGEF CYP39A1 MEF2C PTX3 APP ITGA5 CPEB2 PPP3CA FKBP1B ABLIM1 SOS1 CD53 EEF1D UBE2L3 ZWINT FZD5 ETS1 PLXNA2 UBE2H CABLES1 ADAMTS5 RACGAP1 MERTK
PSMA6 IRF7 MT1A JUND ATP5F1A TULP4 CSTB CDK10 TNS4 PER1 LBP WT1 TNFRSF18 SNRNP200 MAD2L2 SWAP70 VAPA GPR176 HOXB2 MYO9A DAB2IP IFT20 ING4 CARM1 SSR1
NAV2 EXOSC2 SLC7A8 CRYL1 DUSP14 CDC7 TOPBP1 TYMP ALDH6A1 RBP4 ACOT1 PDGFRB COMT ABCA1 COL18A1 SNAI1 FGF7 GATA4 PSMB7 NCOA4
